Organism: Caenorhabditis elegans
Source: Alliance of Genome Resources disease annotations
Evidence codes: IEA electronic annotation

Associated genes (1):
- maf-1 (Neural retina-specific leucine zipper protein): implicated via orthology, IEA based on MAFB (Hsa)

Disease: multicentric carpotarsal osteolysis syndrome
A syndrome characterized by progressive loss of bone, typically involving the carpal and tarsal bones, and in many cases chronic renal failure that has material basis in heterozygous mutation in the MAFB gene on chromosome 20q12.
Identifier: DOID:0111534
Synonyms: hereditary osteolysis of carpal bones with or without nephropathy; idiopathic multicentric osteolysis with or without nephropathy; MCTO; multicentric carpo-tarsal osteolysis with or without nephropathy; multicentric osteolysis, autosomal dominant; multicentric osteolysis nephropathy
Parent terms: is a autosomal dominant disease; is a syndrome; is a Osteolysis Hereditary Multicentric
